# ETODOLAC

Organism: Homo sapiens
Source: Probes & Drugs

Targets (13):
- PMP22 (peripheral myelin protein 22): biochemical pActivity 4.07
- BLM (BLM RecQ like helicase): biochemical pActivity 6.65
- NFKB1 (nuclear factor kappa B subunit 1): biochemical pActivity 4.6
- PTGS1 (prostaglandin-endoperoxide synthase 1): inhibitor; biochemical pActivity 5.2; cellular pActivity 5.58
- ALDH1A1 (aldehyde dehydrogenase 1 family member A1): biochemical pActivity 4.4
- TSHR (thyroid stimulating hormone receptor): biochemical pActivity 4.8
- CYP3A4 (cytochrome P450 family 3 subfamily A member 4): biochemical pActivity 5.5
- RXRA (retinoid X receptor alpha): other
- CYP2C9 (cytochrome P450 family 2 subfamily C member 9): biochemical pActivity 4.4
- PTGS2 (prostaglandin-endoperoxide synthase 2): biochemical pActivity 7.27
- ALOX15 (arachidonate 15-lipoxygenase): biochemical pActivity 4.8
- TGR: biochemical pActivity 4.25
- SLC22A6 (solute carrier family 22 member 6): cellular pActivity 4.3
